Organism: Xenopus tropicalis
Source: Alliance of Genome Resources disease annotations
Evidence codes: IEA electronic annotation

Associated genes (3):
- dnmt1 (DNA methyltransferase 1): implicated via orthology, IEA based on Dnmt1 (Rno)
- dnmt3al (DNA (cytosine-5)-methyltransferase 3A like): marker via orthology, IEA based on Dnmt3l (Rno)
- mbd2 (methyl-CpG binding domain protein 2): implicated via orthology, IEA based on Mbd2 (Rno)

Disease: choline deficiency disease
A nutritional deficiency disease that is characterized by deficiency of choline, which has been associated with development of fatty liver, and possibly has material basis in inadequate intake and exacerbated by a genetic predisposition.
Identifier: DOID:8456
Synonyms: choline deficiencies; choline deficiency
Parent terms: is a Vitamin B Deficiency
